PD234607
Homo sapiens, Probes & Drugs

Targets (7):
- BLK (BLK proto-oncogene, Src family tyrosine kinase): biochemical pActivity 7.04
- BMX (BMX non-receptor tyrosine kinase): biochemical pActivity 8.0
- BTK (Bruton tyrosine kinase): covalent; biochemical pActivity 7.29; cellular pActivity 7.45
- EGFR (epidermal growth factor receptor): biochemical pActivity 5.52
- ERBB4 (erb-b2 receptor tyrosine kinase 4): biochemical pActivity 6.75
- TEC (tec protein tyrosine kinase): biochemical pActivity 8.35
- TXK (TXK tyrosine kinase): biochemical pActivity 7.35
